diol metabolic process
Homo sapiens, Harmonizome dataset GO Biological Process Annotations 2015

The chemical reactions and pathways involving a diol, a compound that contains two hydroxy groups, generally assumed to be, but not necessarily, alcoholic. (Gene Ontology, GO_0034311)

Link: http://amigo.geneontology.org/amigo/term/GO:0034311
Set type: biological process

Genes (11):
- SGPP1 (sphingosine-1-phosphate phosphatase 1)
- ACER2 (alkaline ceramidase 2)
- SPTLC2 (serine palmitoyltransferase long chain base subunit 2)
- ACER1 (alkaline ceramidase 1)
- DEGS2 (delta 4-desaturase, sphingolipid 2)
- SGPP2 (sphingosine-1-phosphate phosphatase 2)
- SPHK2 (sphingosine kinase 2)
- ACER3 (alkaline ceramidase 3)
- SPHK1 (sphingosine kinase 1)
- GBA1 (glucosylceramidase beta 1)
- SPTLC1 (serine palmitoyltransferase long chain base subunit 1)
